CBARP
Homo sapiens, miEAA, miRTarBase mature

microRNAs (30):
hsa-miR-3199 hsa-miR-1237-5p hsa-miR-6845-3p hsa-miR-4258 hsa-miR-6857-3p hsa-miR-1226-5p hsa-miR-4740-5p hsa-miR-4697-5p hsa-miR-3960 hsa-miR-5008-5p hsa-miR-4488 hsa-miR-3196 hsa-miR-3616-3p hsa-miR-4721 hsa-miR-1247-5p hsa-miR-6848-5p hsa-miR-8052 hsa-miR-6816-5p hsa-miR-4497 hsa-miR-3180 hsa-miR-4649-5p hsa-miR-4467 hsa-miR-6846-5p hsa-miR-6729-5p hsa-miR-3180-3p
hsa-miR-6895-3p hsa-miR-4472 hsa-miR-7108-3p hsa-miR-4447 hsa-miR-8072
